# Kinome_2047

Organism: Homo sapiens
Source: DSigDB
Evidence: kinase inhibitor profiling, Roche panel

Targets (1):
- AURKB (aurora kinase B): Ki 7.94328 nM
